# DG(18:2(9Z,12Z)/18:2(9Z,12Z)/0:0)

Organism: Homo sapiens
Source: Harmonizome dataset HMDB Metabolites of Enzymes
Set type: metabolite
Association: protein-metabolite associations by manual literature curation
Measurement: association by literature curation

Genes (121):
PLCH1, MOGAT1, PLCE1, TRPC6, RASGRP2, PLCD4, DGKE, TNS2, PRKCH, KSR1, PLEKHM1P1, PLCB4, PNLIPRP3, DGKH, UNC13B, PNPLA4, SGMS2, AWAT1, PLCD1, GAL3ST1, DGAT1, STAC, PRKCQ, PNLIPRP2, PDZD8,
PRKD1, ARAF, CHPT1, KSR2, SNTG1, RAF1, CHN2, SGMS1, CHN1, RAPGEF2, DGKK, AKAP13, VAV1, LIPA, ARHGAP29, CDC42BPG, PRKD2, PLCB2, DGKZ, DGKD, ROCK2, STAC3, CDS1, PLCB1, DGKB,
MYO9A, LPL, PNLIPRP1, RACGAP1, VAV3, LIPG, ARHGEF2, TRPC3, PNLIP, DAGLB, PRKCE, PRKCD, DAGLA, ARHGEF28, DGKI, PLPP3, ROCK1, CDIPT, PRKCI, CIT, BRAF, PLCB3, PRKCZ, DEF8, PLCZ1,
RASGRP1, MOGAT3, PLCG1, PLEKHM3, RASSF5, PCYT1A, CDC42BPB, PLPP1, DGAT2, PRKCG, PGS1, MOGAT2, PNPLA2, PLCH2, PLPP2, MYO9B, RASGRP3, PNPLA3, LIPC, DGKA, UNC13C, LIPF, PRKCA, PRKCB, DGKQ,
PLCD3, PLCG2, PRKD3, GMIP, VAV2, STAC2, DGKG, TRPC7, PITPNM1, UNC13A, RASGRP4, DGAT2L6, AGK, CDS2, ARHGAP45, RASSF1, AWAT2, LIPE, CDC42BPA, CEL, PLEKHM1

Link: http://www.hmdb.ca/metabolites/HMDB07248
